PMC7930333-Table 1.XLSX-Exp 1-2 Down-Regulated genes-Unnamed 29
Homo sapiens, Enrichr library Rummagene signatures

Study: PMC7930333
Set type: gene sets mined from supplementary tables of open-access papers
Resource: https://rummagene.com/

Labelled down (221):
ANLN, ANP32E, APOBEC3B, APOBEC3D, APOBEC3F, APOBEC3G, APOBEC3H, ARHGAP11A, ASF1B, ASPM, ATAD2, AURKA, AURKB, BARD1, BIRC5, BLM, BMAL2, BORA, BRCA1, BRIP1, BUB1, BUB1B, CCNA2, CCNB1, CCNB2,
CCNE2, CDC20, CDC25C, CDC45, CDC6, CDC7, CDCA2, CDCA3, CDCA5, CDCA8, CDK1, CDKN3, CDT1, CENPA, CENPE, CENPF, CENPH, CENPK, CENPL, CENPM, CENPN, CENPU, CENPW, CEP55, CHAC2,
CHEK1, CKAP2, CKAP2L, CKS2, CXCL5, CXCL6, DBF4, DDIAS, DDX39A, DEPDC1, DEPDC1B, DLGAP5, DNAJC9, DNER, DSN1, DTL, DTYMK, E2F8, ECT2, ERCC6L, ESM1, ESPL1, EXO1, EZH2, FANCI,
FBXO5, FEN1, FIGNL1, FOXM1, GAS2L3, GGH, GINS1, GINS2, GINS3, GINS4, GMNN, GTSE1, HAUS8, HELLS, HERC6, HJURP, HMMR, ID1, IFI44L, ISG15, ITGA6, KIF11, KIF14, KIF15, KIF18A,
KIF18B, KIF20A, KIF20B, KIF22, KIF23, KIF2C, KIF4A, KIF4B, KIFC1, KNL1, KNSTRN, KNTC1, KRT19, KRT33A, KRTAP1-1, KRTAP1-3, KRTAP1-4, KRTAP1-5, LMNB1, LMNB2, LRP8, LRR1, MAD2L1, MASTL, MCM10,
MCM2, MCM3, MCM4, MCM5, MCM7, MELK, MIS18A, MKI67, MMP1, MMP12, MND1, MTFR2, MX1, MX2, MYBL1, NCAPD2, NCAPG, NCAPG2, NCAPH, NDC1, NDC80, NEIL3, NEK2, NEURL1B, NTM,
NUF2, NUSAP1, OAS3, OIP5, ORC1, ORC6, OXTR, PARPBP, PBK, PCLAF, PIMREG, PLK1, PLK4, PODXL, POLA1, POLE2, POLQ, PRC1, PRIM1, PRKAR2B, PRR11, PSMC3IP, PSRC1, PTTG1, PTTG2,
PTTG3P, RACGAP1, RAD51AP1, RAD54B, RFC3, RFC4, RFC5, RNASEH2A, RRM2, SACK1D, SAPCD2, SCUBE3, SGO2, SHCBP1, SKA1, SKA3, SMC2, SPAG5, SPC24, SPC25, SSX2IP, STIL, TACC3, TCF19, TFPI2,
THBD, TJP2, TK1, TM4SF1, TMPO, TMSB15A, TOP2A, TPX2, TRAIP, TRIP13, TROAP, TSPAN13, TTK, UBE2C, UBE2T, VRK1, WDHD1, WDR76, ZNF367, ZWILCH, ZWINT
